Familial episodic pain syndrome with predominantly lower limb involvement
Homo sapiens, Orphanet rare diseases and associated genes

A subtype of familial episodic pain syndrome characterized by intense, episodic and/or cyclic pain mainly localized in the distal lower limbs (occasionally affecting upper limbs as well) which is triggered/exacerbated by fatigue, cold exposure and/or weather changes and alleviated with anti-inflammatory medication, that has a tendancy to diminish in frequency with age. Episodes usually occur late in the day, last 15-30 min and associate sweating and a cold sensation of affected area.

Identifier: ORPHA:391392
Parent terms: is a Familial episodic pain syndrome

Associated genes (1):
- SCN11A (sodium voltage-gated channel alpha subunit 11): disease-causing germline mutation(s) (gain of function), PMID:24207120
